Set: OC316 OVARY
Species: Homo sapiens
Database: Enrichr library Cancer Cell Line Encyclopedia
Set type: genes highly expressed in a cancer cell line relative to other lines
Resource: https://portals.broadinstitute.org/ccle/home

Genes (43):
ADGRE1, ANKRD2, BEGAIN, CCNB3, DCAF12L1, DCAF12L2, DCDC2, DEFB123, DMC1, DPP10, DRC11, DSCAML1, FGF18, GAL3ST1, HOXA2, INTS4P1, KCNIP3, KCNRG, LGALS8-AS1, LOC100506082, LOC100506498, LOC100506684, LOC100506994, LOC388780, LOC389023,
LRRN4, LYPD6B, M1AP, MYRF, NUDT10, OR7D2, PHYHD1, PPME1, PRR5, RPAP2, SEC14L4, SLC27A6, TAFA4, VCF2, VSTM1, WDFY3-AS2, WDR25, ZC3HAV1L
